Organism: Nakaseomyces glabratus CBS 138
Source: Gene Ontology annotations
Aspect: molecular function
Evidence codes: IEA electronic annotation

Genes annotated directly (1):
- CAGL0M13937g: enables, IEA

Further genes annotated to more specific terms (1):
CAGL0K06699g

GO term: protein phosphatase inhibitor activity
Binds to and stops, prevents or reduces the activity of a protein phosphatase.
Identifier: GO:0004864
Synonyms: phosphoprotein phosphatase inhibitor activity
Parent terms: is a phosphatase inhibitor activity; is a protein phosphatase regulator activity
Child terms with annotated genes: protein serine/threonine phosphatase inhibitor activity (1)
